Gene set: PMC7378272-mmc3.docx-0-SIX1 SIX1
Species: Homo sapiens
Database: Enrichr library Rummagene transcription factors
Study: PMC7378272
Set type: gene sets mined from supplementary tables of open-access papers
Resource: https://rummagene.com/

Genes (13):
SMPX, TIMM8A, SIX5, TMC1, SOX10, SOX2, SNAI2, TECTA, SLC17A8, SLC26A4, TMIE, TJP2, SLC26A5
